# retromer, cargo-selective complex

Organism: Homo sapiens
Source: Gene Ontology annotations
Aspect: cellular component
Evidence codes: IBA biological aspect of ancestor; IDA direct assay; IEA electronic annotation; IPI physical interaction; NAS non-traceable author statement

The trimeric subcomplex of the retromer, believed to be closely associated with the membrane. This trimeric complex is responsible for recognizing and binding to cargo molecules. The complex comprises three Vps proteins in both yeast and mammalian cells: Vps35p, Vps29p, and Vps26p in yeast, and VPS35, VPS29 and VPS26A or VPS26B in mammals.

Genes annotated directly (4):
- VPS26A (VPS26 retromer complex component A): part of, IPI PMID:11102511; NAS PMID:26220253; IDA PMID:27385586; IBA
- VPS26B (VPS26 retromer complex component B): part of, NAS PMID:26220253; IBA
- VPS29 (VPS29 retromer complex component): part of, IPI PMID:11102511; NAS PMID:26220253; IDA PMID:27385586
- VPS35 (VPS35 retromer complex component): part of, IPI PMID:11102511; IDA PMID:20164305; NAS PMID:26220253; IDA PMID:27385586; 1 more

Identifier: GO:0030906
Synonyms: cargo-selective retromer subcomplex; retromer complex, inner shell; retromer CSC; retromer, cargo recognition complex; retromer, CRC
Parent terms: is a membrane protein complex; part of retromer complex
